Organism: Mus musculus
Source: miEAA, NPInter mature

microRNAs (7):
mmu-miR-743b-3p, mmu-miR-743a-3p, mmu-miR-705, mmu-miR-411-3p, mmu-miR-1958, mmu-miR-139-3p, mmu-miR-324-3p

microRNA set: Slc30a9
